Organism: Mus musculus
Source: miEAA, TransmiR Transcription factors precursor

microRNAs (1):
- mmu-mir-101c

microRNA set: Maff
